Organism: Homo sapiens
Source: Rat Genome Database disease ontology annotations
Evidence codes: EXP inferred from experiment; IAGP association of genotype and phenotype; IEP expression pattern

Genes annotated directly (6):
- IL1RN (interleukin 1 receptor antagonist): IEP PMID:11448121
- HLA-DQB1 (major histocompatibility complex, class II, DQ beta 1): susceptibility, IAGP PMID:9008223; IAGP PMID:9683867
- PTGER3 (prostaglandin E receptor 3): EXP from CTD PMID:21966456
- TNF (tumor necrosis factor): IEP PMID:7750940
- HLA-DRB1 (major histocompatibility complex, class II, DR beta 1): susceptibility, IAGP PMID:8052655; IAGP PMID:9683867
- CLU (clusterin): IEP PMID:12036968

Disease: cicatricial pemphigoid
A pemphigoid that is characterized by skin lesions and scaring and located in mucous membranes and located in skin.
Identifier: DOID:11656
Synonyms: benign mucosal pemphigoid; benign mucosal pemphigoids; benign mucous membrane pemphigoid; benign mucous membrane pemphigoid with ocular involvement; cicatricial pemphigoid with ocular involvement; mucous membrane pemphigoid
Parent terms: is a pemphigoid; is a conjunctival disease
